fan-shaped body layer 5
Drosophila melanogaster, Alliance of Genome Resources curated wild-type expression

Fifth-most ventral layer of the fan-shaped body. It is involved in dialect training (Kacsoh et al., 2019).

Identifier: FBbt:00007492
Synonyms: fan shaped body layer 5; ventral layer 5 of FB
Parent terms: is a fan-shaped body layer; part of adult ventral fan-shaped body

Genes expressed here (1):
- gce (germ cell-expressed bHLH-PAS): (adult stage, in situ reporter) PMID:28522854
